Organism: Candidozyma auris
Source: Gene Ontology annotations
Aspect: biological process
Evidence codes: IEA electronic annotation

Genes annotated directly: acts upstream of or within, IEA (5):
B9J08_003494, B9J08_003963, B9J08_004574, B9J08_004807, B9J08_004979

GO term: endonucleolytic cleavage in ITS1 to separate SSU-rRNA from 5.8S rRNA and LSU-rRNA from tricistronic rRNA transcript (SSU-rRNA, 5.8S rRNA, LSU-rRNA)
Endonucleolytic cleavage between the SSU-rRNA and the 5.8S rRNA of an rRNA molecule originally produced as a tricistronic rRNA transcript that contained the Small SubUnit (SSU) rRNA, the 5.8S rRNA, and the Large SubUnit (LSU) rRNA, in that order, from 5' to 3' along the primary transcript.
Identifier: GO:0000447
Parent terms: is a endonucleolytic cleavage of tricistronic rRNA transcript (SSU-rRNA, 5.8S rRNA, LSU-rRNA); part of maturation of SSU-rRNA from tricistronic rRNA transcript (SSU-rRNA, 5.8S rRNA, LSU-rRNA); part of maturation of 5.8S rRNA from tricistronic rRNA transcript (SSU-rRNA, 5.8S rRNA, LSU-rRNA)
